Transcription factor: TRPS1 (transcriptional repressor GATA binding 1)
Species: Homo sapiens
Database: DoRothEA, low-confidence levels D and E
Confidence scale: A (highest, curated) to E (lowest, predicted from motifs or co-expression)

Confidence E, negative mode of regulation (297):
ABI2, ABI3BP, ADAMTS3, AFAP1, AGPAT4, AHR, ALPK1, AMPD2, ANKRD50, ANTXR1, ANXA1, ARAP2, ARMC9, ARRDC3, ARSJ, ASAP1, ATL2, ATL3, ATP10D, ATP11C, ATP6AP2, ATXN1, BBX, BGLAP2, BICD1,
BICD2, BNC2, BTK, BTN2A2, C5orf58, CACNB4, CAMSAP1, CAMSAP2, CCDC200, CCDC88A, CD109, CD44, CDH11, CEP112, CEP170, CFAP97, CLIP4, CNTLN, CNTNAP1, COG5, COL1A2, COL3A1, COL5A2, COL8A1, CREB3L2,
CRTC3, CTNNB1, CTTNBP2NL, CYLD, DAAM1, DCXR, DGKA, DIPK2A, DLG4, DMXL2, DOCK11, DPYD, DSE, DSEL, DUSP10, DZIP1, EDNRA, EEIG2, EFEMP1, EFNA5, ELK4, EPB41L3, EPHA3, EPHB2, EPN2,
ETV1, EVC2, EXT1, F2RL2, FAP, FARP1, FAT1, FAT4, FAXC, FBXL2, FBXW7, FER, FKBP7, FNBP1, FOXP1, FRMD6, FYTTD1, FZD3, GALNT7, GASK1B, GBP2, GDF11, GJA1, GLI3, GLIPR1,
GLIS3, GNAI2, GNB4, GPR155, GPR161, GRIP1, HCFC2, HDAC9, HDX, HECTD2, HEPH, HFE, HIF1A, HYCC1, IFT56, IKBIP, IKZF2, IL17RD, IL7, INPP4A, IQGAP1, ITGB8, ITPR1, ITPR2, JAZF1,
KIRREL1, KLHL5, KLK3, KYNU, LDLRAD3, LGALS8, LHFPL2, LRFN5, LRP1, LRRC4C, LRRK2, MACF1, MAP4K4, MARCHF1, MCUB, MDFIC, MID1, MKX, MLLT11, MMP16, MOB1B, MR1, MSN, MTAP, MYO5A,
NAALADL2, NBPF9, NCKAP1L, NDE1, NF1, NFIB, NOTCH2, NPL, NUDT11, NXT2, OGFRL1, OLFML2B, OSBPL10, P2RY1, PABPC5, PAK1, PAPSS1, PARP15, PARP8, PCDHB12, PCDHB13, PCDHGA9, PCDHGC3, PCYT1B, PDE1B,
PDK3, PEA15, PGAP1, PHF21A, PIP4K2A, PKD2, PLA2R1, PLD1, PLEKHA2, PLEKHA8, PLOD2, PLXDC2, PODXL2, POGLUT2, PRKD3, PRNP, PRRX1, PSD3, PTBP3, PTPRZ1, PXK, PXMP2, QKI, RAB31, RAB36,
RAB8B, RAD18, RASEF, RBFOX2, RBMS1, RBPJ, RGS1, RGS10, RIN2, RNF111, ROBO1, ROR2, RPGRIP1L, RSPH3, RUNX1, RUNX2, SACS, SAMD5, SAMTOR, SEPTIN7, SEPTIN8, SESN3, SESTD1, SGTB, SH3BGRL,
SHTN1, SIPA1L2, SLC10A7, SLC12A8, SLC16A2, SLC16A4, SLC39A10, SLC4A7, SLC5A3, SLC9A9, SMARCA1, SNTB2, SOX4, SOX5, SPART, SPATS2, SPRED1, SRGAP1, SRGAP2C, ST6GALNAC5, ST8SIA1, STIM2, STK3, STK38, STRN3,
STX17, STX6, TAOK1, TBC1D8B, TCF12, TCF4, TDP1, TEC, TET2, TEX9, TGFB2, TLR6, TMEM106A, TMEM170B, TMEM200A, TMEM45A, TMEM87B, TMOD3, TNFSF13B, TP53BP1, TPM4, TRAFD1, TSHZ2, TSHZ3, TTBK2,
TULP3, TUT7, UBA6, UBE2E2, VAV3, VCAN, VTCN1, VWA5A, WASF1, WDR35, WIPF1, WWTR1, XYLB, YEATS2, ZDHHC20, ZEB1, ZEB2, ZFP36L1, ZMAT3, ZMYM4, ZNF438, ZNF445
